Curated Gene Ontology annotations of one organism
Evidence codes: ISS sequence or structural similarity

mitochondrial inner membrane (cellular component, GO:0005743)
- MT-CYB (Cytochrome b): located in, ISS

Organism: Plecotus auritus
